Organism: Rattus norvegicus
Source: Gene Ontology annotations
Aspect: biological process
Evidence codes: IEA electronic annotation; ISO sequence orthology

Genes annotated directly (2):
- Naxd (NAD(P)HX dehydratase): involved in, IEA
- Naxe (NAD(P)HX epimerase): involved in, IEA; ISO

Further genes annotated to more specific terms (142):
Pgk2, Dcxr, Pkml1, Pgk1, Pfkp, Gapdh, Mfsd8, LOC134481589, Me1, Slc25a11, Tpi1l1, Prps1l3, Eno4, Aldoc, Pfkfb3, Ido1, AABR07028748.1, Taldo1, Mdh2, Nnmt, Aldoa, Bpgm, ENSRNOG00000063421, Pc, Parp14,
Acacb, Gapdhl3, Kynu, Prps1l1, Aox1, Gpd1l, Nudt12, Pgls, Shpk, Nampt, Qprt, G6pd, Sarm1, Pgk1l1, LOC134480898, Eno3, Nadsyn1, Mir100hgl, Nadk, Fkrp, Haao, Pfkfb1, Ldhc, Slc25a13, Aldob,
Aspdh, Fabp1, Hkdc1, Foxk1, Hk2, Galt, LOC120096209, Aldh1l1, Gpd1, Gapdhl2, Nmnat1, Idh2, Ldhb, Kmo, Naprt, Pklr, Nudt17, Nmrk1, Idh1, Pnp, Slc25a12, Gpi, Pfkfb4, Tkt, Ucp2,
Tktl2, Got2, LOC134483923, Galk1, Tpi1, Nmnat2, AABR07071101.1, Pgd, LOC134480667, Aldoart2, Nadk2, LOC246267, Slc1a3, Slc25a52, Got1, Foxk2, Bcl2l13, Gpd2, Rpe, AC110981.1, Afmid, Nmrk2, Pgam2, Rpia, Mttp,
Eno1, Eno2, LOC120101714, Aldh1l2, Vcp, ENSRNOG00000066746, Pfkm, Rbks, Pfkfb2, Ido2, Art2b, Enpp1, Nnt, LOC108352348, Pkm, Slc25a51l1, Hk1, Hspa12a, Tpi1l2, Prps2, Mdh1, Ldhal6b, H6pd, Slc25a22, Ldha,
Adpgk, Gck, Slc25a18, Lipa, Nmnat3, Fmo2, Aco1, Gapdhs, Hk3, Slc25a51, Prps1, Pfkl, Col6a1, Pgam1, Gapdhl10, Cyb5r4, Noct

GO term: nicotinamide nucleotide metabolic process
The chemical reactions and pathways involving nicotinamide nucleotides, any nucleotide that contains combined nicotinamide.
Identifier: GO:0046496
Synonyms: nicotinamide nucleotide metabolism
Parent terms: is a nucleotide metabolic process; is a pyridine-containing compound metabolic process
Child terms with annotated genes: glycolytic process (67); NADP+ metabolic process (35); nicotinamide nucleotide biosynthetic process (23); NAD+ metabolic process (51)
